# abnormal development of multiciliated cell

Organism: Xenopus laevis
Source: Xenbase phenotype annotations

An abnormal development of the multiciliated cell.

Genes whose perturbation gives this phenotype (2):
- dsp.L (desmoplakin L homeolog): morpholino injection PMID:30935896; mRNA injection PMID:30935896
- dsp.S (desmoplakin S homeolog): morpholino injection PMID:30935896; mRNA injection PMID:30935896

Identifier: XPO:0132718
